Phenotype: abolished meiotic sister chromatid cohesion at centromere during meiosis I
Species: Schizosaccharomyces pombe
Database: PomBase single-locus phenotype annotations
Description: A cellular process phenotype in which cohesion between sister chromatids does not occur in centromeric regions during the first meiotic nuclear division.
Identifier: FYPO:0006424
Synonyms: abolished meiotic sister chromatid cohesion at centromere during first meiotic nuclear division; abolished meiotic sister chromatid cohesion, centromeric, during meiosis I; abolished sister chromatid cohesion at centromere during meiosis I; meiotic sister chromatid cohesion abolished at centromere during meiosis I
Parent terms: is a abnormal meiotic sister chromatid cohesion

Genes whose perturbation gives this phenotype (3):
- psm3 (cohesin subunit Psm3): psm3-K105R,K106R (amino_acid_mutation, Not assayed or wild type, Western blot assay) PMID:21979813
- eso1 (mitotic cohesin N-acetyltransferase/DNA polymerase eta Eso1 fusion protein): eso1-G799D (amino_acid_mutation, Not assayed or wild type, Western blot assay) PMID:21979813
- moa1 (meikin): moa1delta (deletion, microscopy) PMID:28497540
